aggresome
Macaca mulatta, Gene Ontology annotations

An inclusion body formed by dynein-dependent retrograde transport of an aggregated protein on microtubules.

Identifier: GO:0016235
Parent terms: is a inclusion body
Aspect: cellular component
Evidence codes: IBA biological aspect of ancestor; IEA electronic annotation

Genes annotated directly (2):
- SQSTM1 (sequestosome 1): is active in, IBA | located in, IEA
- TRIM37 (tripartite motif containing 37): is active in, IBA | located in, IEA

Genes annotated directly: located in, IEA (8):
PSEN1 UBQLN1 EPS15 HDAC6 PRKN RNF32 UBD LOC720054
